Organism: Homo sapiens
Source: MSigDB 2026.2.Hs, KEGG MEDICUS pathways

Members (9):
SGK1, MAPK3, WNK1, FGFR1, WNK4, SLC12A3, MAPK1, FGF23, KL

Gene set: KEGG_MEDICUS_REFERENCE_FGF23_NCC_NPT_SIGNALING_PATHWAY
Pathway Definition from KEGG: FGF23 -> (FGFR1+KL) -> ERK -> SGK1 -> WNK1/4 -> NCC -> (Na+,CL-)(cyto). FGF23-NCC/NPT signaling pathway. Pathway ID: N01823. Pathway type: Reference. Pathway class: nt06325 Hormone/cytokine signaling.
Exact source: N01823
